NAC083 (AT5G13180) (part 2 of 4)
Arabidopsis thaliana, AGRIS AtRegNet

DAP-seq targets, PMID 27203113, continued:
AT2G19650, AT2G19660, AT2G19740, AT2G19796, AT2G19806, AT2G19825, AT2G19880, AT2G19890, AT2G19893, AT2G19910, AT2G19920, AT2G19960, AT2G20030, AT2G20050, AT2G20080, AT2G20100, AT2G20298, AT2G20350, AT2G20360, AT2G20500, AT2G20625, AT2G20650, AT2G20670, AT2G20720, AT2G20790,
AT2G20910, AT2G20970, AT2G21020, AT2G21080, AT2G21220, AT2G21230, AT2G21300, AT2G21350, AT2G21380, AT2G21430, AT2G21440, AT2G21480, AT2G21510, AT2G21560, AT2G21680, AT2G21780, AT2G21980, AT2G22070, AT2G22180, AT2G22270, AT2G22420, AT2G22520, AT2G22530, AT2G22620, AT2G22650,
AT2G22760, AT2G22795, AT2G22807, AT2G22890, AT2G22900, AT2G22942, AT2G22955, AT2G23040, AT2G23060, AT2G23230, AT2G23270, AT2G23300, AT2G23321, AT2G23400, AT2G23440, AT2G23450, AT2G23500, AT2G23673, AT2G23680, AT2G23690, AT2G23755, AT2G23790, AT2G23808, AT2G23830, AT2G23834,
AT2G23850, AT2G23870, AT2G24130, AT2G24160, AT2G24165, AT2G24170, AT2G24230, AT2G24240, AT2G24310, AT2G24360, AT2G24370, AT2G24390, AT2G24420, AT2G24440, AT2G24510, AT2G24513, AT2G24550, AT2G24560, AT2G24592, AT2G24650, AT2G24700, AT2G24760, AT2G24800, AT2G25015, AT2G25120,
AT2G25130, AT2G25185, AT2G25200, AT2G25210, AT2G25260, AT2G25310, AT2G25330, AT2G25380, AT2G25460, AT2G25480, AT2G25500, AT2G25520, AT2G25565, AT2G25590, AT2G25605, AT2G25640, AT2G25735, AT2G25737, AT2G25790, AT2G25910, AT2G25950, AT2G25975, AT2G26030, AT2G26100, AT2G26130,
AT2G26135, AT2G26240, AT2G26355, AT2G26440, AT2G26450, AT2G26490, AT2G26610, AT2G26680, AT2G26690, AT2G26692, AT2G26695, AT2G26750, AT2G26790, AT2G26800, AT2G26865, AT2G27060, AT2G27130, AT2G27270, AT2G27280, AT2G27310, AT2G27389, AT2G27410, AT2G27505, AT2G27520, AT2G27670,
AT2G27730, AT2G27750, AT2G27770, AT2G27775, AT2G27790, AT2G27900, AT2G27930, AT2G27940, AT2G27950, AT2G27980, AT2G28085, AT2G28090, AT2G28130, AT2G28200, AT2G28220, AT2G28270, AT2G28390, AT2G28400, AT2G28490, AT2G28507, AT2G28580, AT2G28590, AT2G28600, AT2G28660, AT2G28671,
AT2G28690, AT2G28710, AT2G28770, AT2G28780, AT2G28790, AT2G28920, AT2G28970, AT2G29010, AT2G29040, AT2G29150, AT2G29160, AT2G29180, AT2G29220, AT2G29250, AT2G29270, AT2G29280, AT2G29300, AT2G29340, AT2G29360, AT2G29370, AT2G29430, AT2G29620, AT2G29670, AT2G29780, AT2G29790,
AT2G29800, AT2G29820, AT2G29860, AT2G29870, AT2G29930, AT2G29970, AT2G30000, AT2G30060, AT2G30100, AT2G30115, AT2G30220, AT2G30230, AT2G30300, AT2G30310, AT2G30380, AT2G30505, AT2G30550, AT2G30560, AT2G30650, AT2G30670, AT2G30710, AT2G30830, AT2G30850, AT2G30942, AT2G31040,
AT2G31050, AT2G31080, AT2G31110, AT2G31240, AT2G31271, AT2G31345, AT2G31370, AT2G31390, AT2G31410, AT2G31425, AT2G31460, AT2G31520, AT2G31550, AT2G31560, AT2G31690, AT2G31700, AT2G31751, AT2G31850, AT2G31920, AT2G31930, AT2G31990, AT2G32020, AT2G32050, AT2G32070, AT2G32110,
AT2G32140, AT2G32150, AT2G32235, AT2G32315, AT2G32350, AT2G32360, AT2G32430, AT2G32470, AT2G32500, AT2G32600, AT2G32710, AT2G32750, AT2G32785, AT2G32850, AT2G32970, AT2G33051, AT2G33090, AT2G33160, AT2G33180, AT2G33190, AT2G33255, AT2G33280, AT2G33300, AT2G33320, AT2G33350,
AT2G33370, AT2G33420, AT2G33430, AT2G33680, AT2G33710, AT2G33720, AT2G33780, AT2G33796, AT2G33855, AT2G34000, AT2G34010, AT2G34020, AT2G34030, AT2G34040, AT2G34080, AT2G34110, AT2G34170, AT2G34240, AT2G34270, AT2G34280, AT2G34290, AT2G34315, AT2G34320, AT2G34330, AT2G34350,
AT2G34355, AT2G34360, AT2G34380, AT2G34530, AT2G34580, AT2G34590, AT2G34610, AT2G34655, AT2G34740, AT2G34750, AT2G34800, AT2G34820, AT2G34835, AT2G34890, AT2G34910, AT2G35070, AT2G35080, AT2G35200, AT2G35215, AT2G35260, AT2G35360, AT2G35380, AT2G35382, AT2G35420, AT2G35430,
AT2G35470, AT2G35480, AT2G35585, AT2G35612, AT2G35615, AT2G35680, AT2G35730, AT2G35910, AT2G35945, AT2G36040, AT2G36053, AT2G36160, AT2G36240, AT2G36255, AT2G36261, AT2G36325, AT2G36370, AT2G36402, AT2G36410, AT2G36430, AT2G36440, AT2G36510, AT2G36540, AT2G36570, AT2G36632,
AT2G36650, AT2G36690, AT2G36695, AT2G36700, AT2G36720, AT2G36770, AT2G36780, AT2G36835, AT2G36916, AT2G36940, AT2G36950, AT2G37020, AT2G37100, AT2G37150, AT2G37200, AT2G37435, AT2G37540, AT2G37600, AT2G37660, AT2G37670, AT2G37700, AT2G37730, AT2G37750, AT2G37800, AT2G37820,
AT2G37830, AT2G37870, AT2G37910, AT2G37950, AT2G37980, AT2G37990, AT2G38010, AT2G38090, AT2G38100, AT2G38150, AT2G38180, AT2G38240, AT2G38410, AT2G38500, AT2G38520, AT2G38570, AT2G38580, AT2G38646, AT2G38695, AT2G38790, AT2G38800, AT2G38900, AT2G38920, AT2G38950, AT2G38970,
AT2G38995, AT2G39000, AT2G39020, AT2G39110, AT2G39210, AT2G39300, AT2G39320, AT2G39360, AT2G39410, AT2G39490, AT2G39500, AT2G39690, AT2G39710, AT2G39725, AT2G39782, AT2G39850, AT2G39855, AT2G39870, AT2G39975, AT2G40004, AT2G40081, AT2G40085, AT2G40116, AT2G40130, AT2G40230,
AT2G40233, AT2G40250, AT2G40270, AT2G40290, AT2G40316, AT2G40360, AT2G40390, AT2G40400, AT2G40420, AT2G40450, AT2G40460, AT2G40560, AT2G40620, AT2G40640, AT2G40680, AT2G40711, AT2G40910, AT2G40925, AT2G40990, AT2G41020, AT2G41150, AT2G41160, AT2G41170, AT2G41178, AT2G41225,
AT2G41231, AT2G41250, AT2G41330, AT2G41342, AT2G41360, AT2G41380, AT2G41415, AT2G41451, AT2G41475, AT2G41480, AT2G41550, AT2G41610, AT2G41745, AT2G41750, AT2G41780, AT2G41820, AT2G41890, AT2G41920, AT2G41930, AT2G41945, AT2G42180, AT2G42350, AT2G42360, AT2G42370, AT2G42450,
AT2G42460, AT2G42470, AT2G42480, AT2G42520, AT2G42550, AT2G42560, AT2G42660, AT2G42670, AT2G42730, AT2G42780, AT2G42835, AT2G42860, AT2G42900, AT2G42920, AT2G42955, AT2G42990, AT2G43110, AT2G43120, AT2G43140, AT2G43150, AT2G43180, AT2G43210, AT2G43220, AT2G43230, AT2G43235,
AT2G43250, AT2G43255, AT2G43460, AT2G43490, AT2G43610, AT2G43700, AT2G43745, AT2G43860, AT2G43865, AT2G43871, AT2G43880, AT2G43890, AT2G43930, AT2G43945, AT2G43960, AT2G44020, AT2G44070, AT2G44220, AT2G44230, AT2G44255, AT2G44340, AT2G44360, AT2G44370, AT2G44380, AT2G44390,
AT2G44410, AT2G44430, AT2G44500, AT2G44670, AT2G44760, AT2G44780, AT2G44830, AT2G44930, AT2G45030, AT2G45126, AT2G45220, AT2G45290, AT2G45300, AT2G45315, AT2G45340, AT2G45390, AT2G45406, AT2G45520, AT2G45530, AT2G45590, AT2G45610, AT2G45720, AT2G45730, AT2G45750, AT2G45840,
AT2G45930, AT2G45990, AT2G46050, AT2G46140, AT2G46150, AT2G46170, AT2G46200, AT2G46300, AT2G46375, AT2G46494, AT2G46520, AT2G46550, AT2G46560, AT2G46662, AT2G46690, AT2G46810, AT2G46850, AT2G46940, AT2G47200, AT2G47250, AT2G47360, AT2G47550, AT2G47560, AT2G47670, AT2G47870,
AT2G48075, AT2G48080, AT2G48090, AT2G48100, AT3G01030, AT3G01085, AT3G01190, AT3G01202, AT3G01311, AT3G01319, AT3G01322, AT3G01324, AT3G01350, AT3G01410, AT3G01450, AT3G01490, AT3G01513, AT3G01660, AT3G01705, AT3G01870, AT3G01880, AT3G01960, AT3G02100, AT3G02120, AT3G02125,
AT3G02160, AT3G02250, AT3G02280, AT3G02300, AT3G02480, AT3G02500, AT3G02590, AT3G02620, AT3G02640, AT3G02650, AT3G02670, AT3G02750, AT3G02840, AT3G02910, AT3G03000, AT3G03040, AT3G03060, AT3G03140, AT3G03240, AT3G03405, AT3G03440, AT3G03670, AT3G03776, AT3G03790, AT3G03845,
AT3G03852, AT3G03880, AT3G03920, AT3G03930, AT3G03960, AT3G03970, AT3G04000, AT3G04010, AT3G04050, AT3G04150, AT3G04180, AT3G04184, AT3G04200, AT3G04250, AT3G04330, AT3G04350, AT3G04590, AT3G04640, AT3G04780, AT3G04840, AT3G04890, AT3G04997, AT3G05070, AT3G05110, AT3G05130,
AT3G05150, AT3G05155, AT3G05160, AT3G05165, AT3G05170, AT3G05220, AT3G05300, AT3G05320, AT3G05327, AT3G05340, AT3G05350, AT3G05390, AT3G05400, AT3G05410, AT3G05460, AT3G05470, AT3G05540, AT3G05545, AT3G05600, AT3G05602, AT3G05620, AT3G05640, AT3G05685, AT3G05727, AT3G05741,
AT3G05770, AT3G05858, AT3G05905, AT3G05937, AT3G05950, AT3G05980, AT3G05990, AT3G06035, AT3G06070, AT3G06090, AT3G06142, AT3G06170, AT3G06220, AT3G06270, AT3G06280, AT3G06310, AT3G06390, AT3G06410, AT3G06460, AT3G06470, AT3G06530, AT3G06590, AT3G06640, AT3G06780, AT3G06880,
AT3G06920, AT3G07030, AT3G07070, AT3G07120, AT3G07180, AT3G07230, AT3G07250, AT3G07270, AT3G07280, AT3G07310, AT3G07320, AT3G07570, AT3G07620, AT3G07810, AT3G07820, AT3G07830, AT3G07940, AT3G08030, AT3G08490, AT3G08640, AT3G08670, AT3G08680, AT3G08762, AT3G08947, AT3G09000,
AT3G09020, AT3G09080, AT3G09085, AT3G09162, AT3G09250, AT3G09320, AT3G09330, AT3G09440, AT3G09505, AT3G09510, AT3G09550, AT3G09570, AT3G09750, AT3G09830, AT3G09850, AT3G09870, AT3G09950, AT3G10015, AT3G10030, AT3G10240, AT3G10320, AT3G10350, AT3G10405, AT3G10460, AT3G10470,
AT3G10540, AT3G10580, AT3G10585, AT3G10590, AT3G10680, AT3G10750, AT3G10770, AT3G10780, AT3G10790, AT3G10820, AT3G10840, AT3G10910, AT3G10912, AT3G10986, AT3G11070, AT3G11130, AT3G11150, AT3G11180, AT3G11280, AT3G11300, AT3G11310, AT3G11380, AT3G11385, AT3G11405, AT3G11415,
AT3G11490, AT3G11500, AT3G11510, AT3G11580, AT3G11600, AT3G11640, AT3G11773, AT3G11780, AT3G11800, AT3G11960, AT3G11964, AT3G12010, AT3G12012, AT3G12020, AT3G12130, AT3G12320, AT3G12420, AT3G12440, AT3G12540, AT3G12730, AT3G12830, AT3G12835, AT3G12850, AT3G12870, AT3G13010,
AT3G13130, AT3G13228, AT3G13229, AT3G13260, AT3G13280, AT3G13404, AT3G13430, AT3G13432, AT3G13433, AT3G13500, AT3G13590, AT3G13610, AT3G13630, AT3G13670, AT3G13672, AT3G13686, AT3G13700, AT3G13820, AT3G13825, AT3G13840, AT3G13845, AT3G13910, AT3G14060, AT3G14200, AT3G14205,
AT3G14250, AT3G14320, AT3G14360, AT3G14380, AT3G14395, AT3G14452, AT3G14470, AT3G14480, AT3G14520, AT3G14580, AT3G14710, AT3G14760, AT3G14800, AT3G14855, AT3G14960, AT3G15040, AT3G15055, AT3G15115, AT3G15280, AT3G15330, AT3G15350, AT3G15430, AT3G15480, AT3G15490, AT3G15518,
AT3G15534, AT3G15570, AT3G15690, AT3G15700, AT3G15720, AT3G15770, AT3G15810, AT3G15830, AT3G15935, AT3G15960, AT3G16175, AT3G16180, AT3G16220, AT3G16280, AT3G16330, AT3G16350, AT3G16510, AT3G16600, AT3G16650, AT3G16660, AT3G16680, AT3G16780, AT3G16800, AT3G16850, AT3G16851,
AT3G16880, AT3G16900, AT3G17080, AT3G17110, AT3G17152, AT3G17280, AT3G17340, AT3G17350, AT3G17520, AT3G17540, AT3G17845, AT3G18050, AT3G18120, AT3G18170, AT3G18230, AT3G18250, AT3G18280, AT3G18282, AT3G18291, AT3G18450, AT3G18460, AT3G18530, AT3G18535, AT3G18670, AT3G18840,
AT3G18900, AT3G18950, AT3G19035, AT3G19085, AT3G19184, AT3G19200, AT3G19230, AT3G19240, AT3G19250, AT3G19274, AT3G19320, AT3G19370, AT3G19390, AT3G19430, AT3G19460, AT3G19480, AT3G19500, AT3G19508, AT3G19530, AT3G19540, AT3G19595, AT3G19615, AT3G19620, AT3G19680, AT3G19800,
AT3G19850, AT3G19900, AT3G19920, AT3G19940, AT3G19970, AT3G20010, AT3G20160, AT3G20200, AT3G20220, AT3G20240, AT3G20280, AT3G20300, AT3G20360, AT3G20541, AT3G20610, AT3G20640, AT3G20655, AT3G20720, AT3G20850, AT3G20870, AT3G20975, AT3G20980, AT3G20990, AT3G21010, AT3G21040,
AT3G21050, AT3G21120, AT3G21210, AT3G21295, AT3G21310, AT3G21320, AT3G21330, AT3G21338, AT3G21340, AT3G21470, AT3G21530, AT3G21570, AT3G21590, AT3G21610, AT3G21680, AT3G21710, AT3G21781, AT3G21791, AT3G21933, AT3G21985, AT3G22022, AT3G22072, AT3G22121, AT3G22133, AT3G22150,
AT3G22160, AT3G22250, AT3G22270, AT3G22340, AT3G22345, AT3G22410, AT3G22436, AT3G22440, AT3G22540, AT3G22560, AT3G22600, AT3G22690, AT3G22723, AT3G22730, AT3G22800, AT3G22910, AT3G22920, AT3G22961, AT3G22968, AT3G22970, AT3G23020, AT3G23040, AT3G23060, AT3G23090, AT3G23160,
AT3G23172, AT3G23175, AT3G23245, AT3G23255, AT3G23310, AT3G23320, AT3G23330, AT3G23350, AT3G23360, AT3G23390, AT3G23420, AT3G23460, AT3G23470, AT3G23480, AT3G23510, AT3G23530, AT3G23550, AT3G23633, AT3G23770, AT3G23870, AT3G23880, AT3G24093, AT3G24100, AT3G24150, AT3G24200,
AT3G24230, AT3G24240, AT3G24250, AT3G24260, AT3G24420, AT3G24450, AT3G24460, AT3G24465, AT3G24490, AT3G24535, AT3G24542, AT3G24640, AT3G24690, AT3G24710, AT3G24760, AT3G25014, AT3G25030, AT3G25060, AT3G25120, AT3G25260, AT3G25290, AT3G25400, AT3G25450, AT3G25485, AT3G25490,
AT3G25545, AT3G25550, AT3G25570, AT3G25572, AT3G25573, AT3G25577, AT3G25590, AT3G25597, AT3G25600, AT3G25610, AT3G25630, AT3G25720, AT3G25795, AT3G25960, AT3G26010, AT3G26050, AT3G26100, AT3G26130, AT3G26140, AT3G26235, AT3G26250, AT3G26440, AT3G26460, AT3G26470, AT3G26486,
AT3G26490, AT3G26540, AT3G26580, AT3G26610, AT3G26747, AT3G26782, AT3G26820, AT3G26880, AT3G26910, AT3G26935, AT3G27090, AT3G27095, AT3G27110, AT3G27150, AT3G27230, AT3G27327, AT3G27390, AT3G27410, AT3G27415, AT3G27420, AT3G27490, AT3G27500, AT3G27520, AT3G27550, AT3G27770,
AT3G27860, AT3G27870, AT3G27880, AT3G27895, AT3G27900, AT3G27950, AT3G27965, AT3G28010, AT3G28193, AT3G28200, AT3G28223, AT3G28270, AT3G28330, AT3G28370, AT3G28412, AT3G28420, AT3G28500, AT3G28510, AT3G28550, AT3G28560, AT3G28570, AT3G28580, AT3G28590, AT3G28610, AT3G28690,
AT3G28780, AT3G28790, AT3G28918, AT3G28923, AT3G28940, AT3G28950, AT3G29036, AT3G29050, AT3G29120, AT3G29153, AT3G29300, AT3G29305, AT3G29510, AT3G29572, AT3G29577, AT3G29630, AT3G29725, AT3G29760, AT3G29769, AT3G29800, AT3G29970, AT3G30160, AT3G30216, AT3G30280, AT3G30335,
AT3G30390, AT3G30393, AT3G30440, AT3G30520, AT3G30582, AT3G30705, AT3G30714, AT3G30740, AT3G30746, AT3G30778, AT3G30790, AT3G30820, AT3G30839, AT3G30841, AT3G30875, AT3G31365, AT3G31970, AT3G32031, AT3G32040, AT3G32050, AT3G32387, AT3G32897, AT3G32925, AT3G32966, AT3G33055,
AT3G33058, AT3G33070, AT3G33163, AT3G33565, AT3G36659, AT3G41979, AT3G42054, AT3G42090, AT3G42148, AT3G42150, AT3G42178, AT3G42313, AT3G42390, AT3G42430, AT3G42433, AT3G42622, AT3G42713, AT3G42717, AT3G42770, AT3G42792, AT3G42798, AT3G42800, AT3G42886, AT3G42900, AT3G42922,
AT3G42924, AT3G43180, AT3G43220, AT3G43250, AT3G43280, AT3G43320, AT3G43358, AT3G43430, AT3G43540, AT3G43583, AT3G43622, AT3G43670, AT3G43690, AT3G43710, AT3G43750, AT3G43760, AT3G43835, AT3G43863, AT3G43870, AT3G43890, AT3G43950, AT3G44005, AT3G44006, AT3G44060, AT3G44090,
AT3G44091, AT3G44093, AT3G44100, AT3G44220, AT3G44264, AT3G44370, AT3G44380, AT3G44400, AT3G44450, AT3G44605, AT3G44630, AT3G44717, AT3G44755, AT3G44757, AT3G44760, AT3G44765, AT3G44770, AT3G44780, AT3G44796, AT3G44810, AT3G44840, AT3G44940, AT3G44960, AT3G44970, AT3G45050,
AT3G45070, AT3G45110, AT3G45120, AT3G45190, AT3G45230, AT3G45253, AT3G45260, AT3G45310, AT3G45330, AT3G45390, AT3G45450, AT3G45480, AT3G45510, AT3G45530, AT3G45550, AT3G45560, AT3G45570, AT3G45577, AT3G45580, AT3G45620, AT3G45730, AT3G45750, AT3G45760, AT3G45790, AT3G45810,
AT3G45850, AT3G45935, AT3G45940, AT3G46050, AT3G46070, AT3G46080, AT3G46160, AT3G46170, AT3G46186, AT3G46210, AT3G46260, AT3G46280, AT3G46360, AT3G46420, AT3G46500, AT3G46570, AT3G46585, AT3G46616, AT3G46690, AT3G46700, AT3G46710, AT3G46720, AT3G46770, AT3G46800, AT3G46840,
AT3G46850, AT3G46860, AT3G46870, AT3G46890, AT3G46930, AT3G46950, AT3G46990, AT3G47010, AT3G47020, AT3G47021, AT3G47030, AT3G47050, AT3G47160, AT3G47180, AT3G47190, AT3G47330, AT3G47341, AT3G47342, AT3G47370, AT3G47400, AT3G47510, AT3G47530, AT3G47540, AT3G47550, AT3G47660,
AT3G47940, AT3G47980, AT3G48070, AT3G48180, AT3G48185, AT3G48195, AT3G48209, AT3G48230, AT3G48346, AT3G48380, AT3G48450, AT3G48480, AT3G48526, AT3G48550, AT3G48650, AT3G48710, AT3G48745, AT3G48760, AT3G48790, AT3G48830, AT3G48900, AT3G48940, AT3G48950, AT3G48970, AT3G49051,
AT3G49055, AT3G49070, AT3G49115, AT3G49150, AT3G49190, AT3G49200, AT3G49230, AT3G49300, AT3G49305, AT3G49307, AT3G49400, AT3G49440, AT3G49520, AT3G49551, AT3G49725, AT3G49770, AT3G49810, AT3G49832, AT3G49890, AT3G49950, AT3G50030, AT3G50150, AT3G50180, AT3G50230, AT3G50270,
AT3G50280, AT3G50290, AT3G50295, AT3G50300, AT3G50350, AT3G50376, AT3G50380, AT3G50390, AT3G50400, AT3G50420, AT3G50570, AT3G50610, AT3G50620, AT3G50665, AT3G50674, AT3G50690, AT3G50695, AT3G50710, AT3G50751, AT3G50764, AT3G50800, AT3G50810, AT3G50900, AT3G51050, AT3G51070,
AT3G51075, AT3G51090, AT3G51130, AT3G51171, AT3G51190, AT3G51220, AT3G51250, AT3G51265, AT3G51325, AT3G51360, AT3G51410, AT3G51530, AT3G51540, AT3G51560, AT3G51660, AT3G51670, AT3G51690, AT3G51730, AT3G51750, AT3G51760, AT3G51870, AT3G51930, AT3G51980, AT3G52260, AT3G52302,
AT3G52320, AT3G52330, AT3G52350, AT3G52440, AT3G52460, AT3G52470, AT3G52490, AT3G52605, AT3G52700, AT3G52860, AT3G52870, AT3G52920, AT3G52990, AT3G53040, AT3G53065, AT3G53100, AT3G53140, AT3G53190, AT3G53330, AT3G53365, AT3G53400, AT3G53402, AT3G53490, AT3G53550, AT3G53580,
AT3G53630, AT3G53640, AT3G53680, AT3G53820, AT3G53840, AT3G53870, AT3G53930, AT3G53940, AT3G53950, AT3G53960, AT3G53990, AT3G54000, AT3G54040, AT3G54060, AT3G54100, AT3G54120, AT3G54130, AT3G54240, AT3G54290, AT3G54390, AT3G54400, AT3G54410, AT3G54570, AT3G54680, AT3G54800,
AT3G54802, AT3G54804, AT3G54940, AT3G55190, AT3G55240, AT3G55430, AT3G55470, AT3G55550, AT3G55590, AT3G55650, AT3G55700, AT3G55710, AT3G55720, AT3G55840, AT3G55890, AT3G55920, AT3G55960, AT3G56050, AT3G56060, AT3G56080, AT3G56140, AT3G56180, AT3G56230, AT3G56250, AT3G56260,
AT3G56277, AT3G56280, AT3G56330, AT3G56350, AT3G56360, AT3G56410, AT3G56520, AT3G56600, AT3G56880, AT3G56930, AT3G57020, AT3G57280, AT3G57340, AT3G57400, AT3G57420, AT3G57460, AT3G57540, AT3G57630, AT3G57680, AT3G57700, AT3G57710, AT3G57720, AT3G57730, AT3G57785, AT3G57790,
AT3G57800, AT3G57840, AT3G57850, AT3G57930, AT3G57950, AT3G57958, AT3G58020, AT3G58060, AT3G58130, AT3G58165, AT3G58210, AT3G58220, AT3G58230, AT3G58240, AT3G58250, AT3G58270, AT3G58280, AT3G58300, AT3G58310, AT3G58330, AT3G58347, AT3G58390, AT3G58410, AT3G58430, AT3G58450,
AT3G58730, AT3G58760, AT3G58795, AT3G58820, AT3G58830, AT3G58877, AT3G58880, AT3G58920, AT3G59070, AT3G59080, AT3G59110, AT3G59170, AT3G59240, AT3G59260, AT3G59270, AT3G59340, AT3G59440, AT3G59450, AT3G59480, AT3G59580, AT3G59590, AT3G59640, AT3G59710, AT3G59765, AT3G59840,
AT3G59940, AT3G60060, AT3G60080, AT3G60090, AT3G60110, AT3G60150, AT3G60180, AT3G60238, AT3G60270, AT3G60340, AT3G60380, AT3G60410, AT3G60420, AT3G60440, AT3G60450, AT3G60490, AT3G60510, AT3G60520, AT3G60540, AT3G60560, AT3G60565, AT3G60580, AT3G60610, AT3G60670, AT3G60680,
AT3G60690, AT3G60710, AT3G60730, AT3G60750, AT3G60760, AT3G60910, AT3G60920, AT3G60966, AT3G60972, AT3G60980, AT3G61028, AT3G61035, AT3G61111, AT3G61185, AT3G61280, AT3G61290, AT3G61300, AT3G61310, AT3G61389, AT3G61490, AT3G61500, AT3G61560, AT3G61680, AT3G61720, AT3G61826,
AT3G61930, AT3G61947, AT3G62050, AT3G62070, AT3G62097, AT3G62180, AT3G62190, AT3G62260, AT3G62336, AT3G62380, AT3G62529, AT3G62570, AT3G62590, AT3G62620, AT3G62650, AT3G62725, AT3G62730, AT3G62840, AT3G62950, AT3G63003, AT3G63210, AT3G63233, AT3G63290, AT3G63320, AT3G63360,
AT3G63380, AT4G00090, AT4G00200, AT4G00232, AT4G00236, AT4G00250, AT4G00300, AT4G00390, AT4G00467, AT4G00530, AT4G00560, AT4G00600, AT4G00750, AT4G00780, AT4G00840, AT4G00870, AT4G00872, AT4G00895, AT4G00920, AT4G00940, AT4G01000, AT4G01023, AT4G01030, AT4G01110, AT4G01130,
AT4G01150, AT4G01230, AT4G01280, AT4G01380, AT4G01455, AT4G01490, AT4G01516, AT4G01533, AT4G01575, AT4G01610, AT4G01640, AT4G01670, AT4G01740, AT4G01760, AT4G01810, AT4G01895, AT4G01930, AT4G01960, AT4G01985, AT4G02090, AT4G02100, AT4G02170, AT4G02190, AT4G02320, AT4G02360,
AT4G02465, AT4G02650, AT4G02660, AT4G02740, AT4G02870, AT4G02880, AT4G03115, AT4G03200, AT4G03250, AT4G03285, AT4G03290, AT4G03364, AT4G03370, AT4G03380, AT4G03450, AT4G03460, AT4G03470, AT4G03565, AT4G03600, AT4G03620, AT4G03630, AT4G03695, AT4G03820, AT4G03827, AT4G03873,
AT4G03876, AT4G03965, AT4G03975, AT4G04090, AT4G04100, AT4G04170, AT4G04380, AT4G04404, AT4G04405, AT4G04410, AT4G04460, AT4G04601, AT4G04635, AT4G04690, AT4G04693, AT4G04730, AT4G04750, AT4G04820, AT4G04957, AT4G04972, AT4G04980, AT4G05160, AT4G05170, AT4G05240, AT4G05260,
AT4G05265, AT4G05310, AT4G05340, AT4G05370, AT4G05380, AT4G05430, AT4G05470, AT4G05494, AT4G05495, AT4G05497, AT4G05540, AT4G05583, AT4G05632, AT4G06479, AT4G06487, AT4G06491, AT4G06493, AT4G06494, AT4G06500, AT4G06526, AT4G06548, AT4G06551, AT4G06594, AT4G06609, AT4G06619,
AT4G06635, AT4G06652, AT4G06700, AT4G07516, AT4G07530, AT4G07670, AT4G07720, AT4G07770, AT4G07790, AT4G07806, AT4G07820, AT4G07950, AT4G08136, AT4G08160, AT4G08330, AT4G08351, AT4G08360, AT4G08420, AT4G08450, AT4G08510, AT4G08520, AT4G08530, AT4G08596, AT4G08610, AT4G08670,
AT4G08695, AT4G08740, AT4G08830, AT4G08871, AT4G08910, AT4G09070, AT4G09090, AT4G09100, AT4G09120, AT4G09130, AT4G09170, AT4G09300, AT4G09316, AT4G09425, AT4G09450, AT4G09455, AT4G09540, AT4G09644, AT4G09870, AT4G09930, AT4G09940, AT4G09965, AT4G09987, AT4G10000, AT4G10060,
AT4G10070, AT4G10080, AT4G10150, AT4G10190, AT4G10220, AT4G10290, AT4G10300, AT4G10360, AT4G10370, AT4G10390, AT4G10400, AT4G10420, AT4G10430, AT4G10450, AT4G10480, AT4G10490, AT4G10500, AT4G10507, AT4G10510, AT4G10520, AT4G10530, AT4G10540, AT4G10596, AT4G10660, AT4G10690,
AT4G10720, AT4G10820, AT4G10860, AT4G10955, AT4G11040, AT4G11170, AT4G11175, AT4G11210, AT4G11290, AT4G11300, AT4G11340, AT4G11385, AT4G11393, AT4G11400, AT4G11540, AT4G11570, AT4G11610, AT4G11642, AT4G11690, AT4G11700, AT4G11730, AT4G11745, AT4G11750, AT4G11800, AT4G11810,
AT4G11860, AT4G11910, AT4G11950, AT4G11970, AT4G11990, AT4G12050, AT4G12065, AT4G12100, AT4G12150, AT4G12160, AT4G12180, AT4G12200, AT4G12220, AT4G12270, AT4G12334, AT4G12382, AT4G12423, AT4G12432, AT4G12450, AT4G12520, AT4G12640, AT4G12690, AT4G12735, AT4G12790, AT4G12830
